protein adenylylhydrolase activity
Xenopus laevis, Gene Ontology annotations

Catalysis of the reaction: adenylyl-protein+ H2O = adenylate + protein; mediates the removal of an adenylyl (adenosine 5'-monophosphate; AMP group) from specific residues of target proteins.

Identifier: GO:0044603
Synonyms: protein deAMPylase activity; protein deAMPylation activity
Parent terms: is a phosphoric diester hydrolase activity; is a catalytic activity, acting on a protein
Aspect: molecular function
Evidence codes: IEA electronic annotation

Genes annotated directly (2):
- ficd.S (FIC domain containing S homeolog): enables, IEA
- ficd.L (FIC domain containing L homeolog): enables, IEA
